# TEX10

Organism: Homo sapiens
Source: Enrichr library BioPlex 2017
Set type: proteins that physically interact with the named protein or belong to its complex
Resource: http://bioplex.hms.harvard.edu/

Genes (16):
H1-4 H2BC1 MACROH2A2 MECP2 NEUROG3 NOL9 NPM1 PDGFB PHF19 RBM4 RPL13 RPS2 RSBN1 TNFRSF13B WDR18 ZBTB48
